GO term: amylin receptor 3 signaling pathway
Species: Mus musculus
Database: Gene Ontology annotations
Description: The series of molecular signals initiated by an extracellular amylin, or another ligand, combining with an amylin receptor 3 (AMY3), a G protein-coupled receptor complex, on the surface of the target cell. The AMY3 signaling pathway can also be initiated by the amyloid-beta complex. AMY3 signaling results in increased import of calcium ions into the cytosol across plasma membrane, increased phosphorylation of ERK1/2, Act, and a PKA regulatory subunit II, as well as increased expression of cFos.
Identifier: GO:0150061
Synonyms: AMY3 signaling pathway
Parent terms: is a amylin receptor signaling pathway
Aspect: biological process
Evidence codes: IEA electronic annotation; ISO sequence orthology

Genes annotated directly (3):
- Calcr (calcitonin receptor): involved in, IEA; ISO
- Iapp (islet amyloid polypeptide): acts upstream of or within, ISO | involved in, IEA; ISO
- Ramp3 (receptor (calcitonin) activity modifying protein 3): acts upstream of or within, ISO | involved in, IEA; ISO
